Organism: Homo sapiens
Source: ChEA3 tissue library, innate immunity
Content: genes co-expressed with the factor in samples of this tissue

Co-expressed genes (300):
RPL21P10, LILRP2, CIMIP2A, MTND2P9, RP11-470B22.1, CCDC74BP1, EIF5AL1, RHCE, DYNLT4, RPS2P55, GPR37L1, RPL6P30, RNF39, RPL21P5, RPL21P65, FTH1P11, RPL21P2, EME1, GRIP2, POU2F2, PSMA6P4, AC009362.2, NACA4P, RP11-542C16.2, BEST1,
RP11-118F2.2, ACTBP1, FGF23, RP11-712C7.2, RPL17P44, PPP1R14BP2, RP11-104D3.2, FTH1P3, RP11-468E2.2, KCNJ3, RP11-215D10.1, RPS2P28, RP11-113C12.2, LSMEM2, RP11-734J24.1, FTLP2, OR7E86P, FTH1P23, CCDC175, RP11-439L8.2, RP11-73B8.1, LCMT2, TMEM120A, RP11-183G22.1, RP11-601I15.1,
ELOCP18, GS1-393G12.13, MED11, GRIN3B, AC107983.4, HNRNPA1P61, RPL13AP3, ACTG1P4, RP11-745A24.2, KCNJ2, EEF1A1P4, RPL35P1, PRR13P5, PAQR7, COX6B1P4, RP11-2C24.9, MTND4P35, RPL12P35, NAMPTP1, NBPF15, GPR88, ANKRD19P, RPS3AP12, ATP6V1C2, FTH1P20,
RPL21P4, RP11-492M23.2, RP11-372E1.1, FFAR2, ZNF302, CAMTA2, FTH1P2, EIF4A1P7, AC018735.1, ZNF316, RPS3AP43, RPL7P23, LILRB2, CHKB-CPT1B, HNRNPCP2, ASCL2, RPS6KA6, CFL1P2, MMACHC, FTLP3, RPL21P67, RP11-447H19.3, ATAD3C, RPL34P31, FTLP19,
RP11-84H6.1, HMGN2P13, AC105052.1, POTEF, KDM6B, MLLT6, CNNM2, B3GAT2, SNX22, RPL3P9, ACTBP9, HYPK, RP11-475C16.1, ORAI1, HLA-G, LYPLA2P2, RP11-553P9.1, ZMIZ2, PABPC3, AP000620.1, LRRC69, EEF1A1P22, RPL12P19, FTH1P12, TNFAIP2,
EIF4A1P9, AC073072.7, EI24P1, PKMP4, EIF1AX, RP11-336N8.3, RPL34P18, PCDHGA10, DAZAP1, HNRNPA1P58, RP3-522P13.1, RPSAP75, PRRG3, H3-5, MTRNR2L3, RP11-274J2.1, LILRB1, MAP2K7, MAMDC4, RP11-468E2.4, ELOCP22, RP5-916O11.3, POM121L10P, IDI2, IDO2,
AC004692.5, TUBBP1, CH507-9B2.4, RP11-16F15.2, RP11-574K11.31, SLC43A2, GIGYF1, MARCKS, PHC1, PPIAP15, CELF1, SH2B2, RP11-832N8.1, TNFRSF4, RPL13AP2, RPSAP17, EEF1A1P13, SUMO2P3, PRDX1P1, RPL15P20, FTH1P21, TOMM20L, ATP5MGP2, FTH1P16, RPL7P38,
DDX39B, RP11-58A11.2, TRAPPC13, COXFA4L3, GAL3ST2, UNC93B4, ATP5F1EP2, RP11-306I1.1, GPR107, APOBEC3B, PPIAP6, PDCD5P1, VARS2, CPM, SUB1P3, AP000344.4, RPS10P5, RMND5B, RP11-9L18.2, RPS27AP2, PLEKHA3, RP11-159H20.3, RP11-36C20.1, CTU1, EEF1A1P9,
RPL23AP62, PPIAP31, RPS27P15, ELOBP2, RPL21P8, FTH1P1, SLC2A6, POLR3H, IER3, ATAD3B, RPL26P19, TTLL5, MORF4, ATF4P4, RPS10P28, CHCHD2P2, SAMD11, EEF1A1P29, CDC42P2, GATC, RP11-401L13.4, REXO1, RP11-112N23.1, TNRC18P1, LINC00265-2P,
PSMD12P1, RASSF4, RPL7P11, ATP5F1AP2, PHOX2A, HNRNPA1P27, KLF3P1, RP11-299L17.1, LENG9, RPS10P2, RPSAP16, HMGN1P38, AGBL5, BAHCC1, RP11-51O6.1, OR7E18P, RP11-322E11.1, RP11-731J8.1, RPS14P8, HS6ST1P1, TRMT1, RPS26P54, ICOSLG, RP3-342P20.2, HMGA1P3,
RP1-303A1.1, AK4P6, RP11-151F5.2, MED22, TNFRSF1B, HNRNPCP3, TPT1P5, CARM1, MED15, HSPE1P8, RP5-1166A24.1, SYMPK, RPL35P3, GGCX, SHLD2P1, RPS27AP1, SIRPAP1, UQCRC2P1, PSMA6P1, UBE2D3P4, IL23A, PHB1P8, HNRNPCL4, RP11-373E16.1, RPL9P7,
PKD1P5, EBI3, SPCS2P1, KDM5C, FTH1P10, RAC1P4, ATF4P3, KCNK5, SLC2A3P4, RP11-30P6.1, HNRNPCP6, CHRNE, GAPDHP38, AK6P2, CTC-235G5.2, RP13-258O15.1, EIF2S2P5, FPR2, EIF2S2P2, NBPF25P, CDC42P3, CTD-2516K3.3, ZBTB17, PKMP1, ARF4P1

Transcription factor: HES7 (hes family bHLH transcription factor 7)
